Cell type: Cytotoxic T cell, Blood, Oesophageal Cancer
Species: Homo sapiens
Database: CellMarker 2.0
Cell Ontology: CL:0000910
Papers: Phenotypic characteristics of tumour-infiltrating lymphocytes in human oesophageal cancer tissues defined by quantitative two-colour analysis with flow-cytometry. Virchows Archiv. A, Pathological anatomy and histopathology 1990 (PMID 2137953)
Tissue: Blood
Condition: Oesophageal Cancer

Marker genes (2):
- CD8A (CD8 subunit alpha): reported as CD8; experiment (PMID 2137953)
- ITGAM (integrin subunit alpha M): experiment (PMID 2137953)
